hexosyltransferase activity
Candida dubliniensis CD36, Gene Ontology annotations

Catalysis of the transfer of a hexosyl group from one compound (donor) to another (acceptor).

Identifier: GO:0016758
Synonyms: transferase activity, transferring hexosyl groups
Parent terms: is a glycosyltransferase activity
Child terms with annotated genes: mannosyltransferase activity (24); oligosaccharyl transferase activity (1); 1,4-alpha-oligoglucan phosphorylase activity (1); acetylglucosaminyltransferase activity (2); glucosyltransferase activity (2)
Aspect: molecular function
Evidence codes: IEA electronic annotation

Genes annotated directly (3):
- UGT51C1 (Ugt51c1p): enables, IEA
- CD36_00760 (N-acetylglucosaminyldiphosphodolichol N-acetylglucosaminyltransferase catalytic subunit): enables, IEA
- ALG8 (dolichyl-P-Glc:Glc1Man(9)GlcNAc(2)-PP-dolichol alpha-1,3-glucosyltransferase): enables, IEA

Further genes annotated to more specific terms (30):
ALG1, RHD1, BMT4, ANP1, GPH1, BMT3, MNT2, MNT1, CHS8, PMT4, GSL2, BMT1, BMT8, MNN9, GSL1, CD36_64690, PMT6, BMT5, CD36_41990, BMT6, CD36_04030, BMT9, PMT2, OCH1, STT3,
PMT5, GPI1, BMT7, MNT3, PMT1
